GO term: S-(hydroxymethyl)glutathione dehydrogenase [NAD(P)+] activity
Species: Rattus norvegicus
Database: Gene Ontology annotations
Description: Catalysis of the reaction: S-(hydroxymethyl)glutathione + NAD(P)+ = S-formylglutathione + NAD(P)H + H+.
Identifier: GO:0051903
Parent terms: is a oxidoreductase activity, acting on the CH-OH group of donors, NAD or NADP as acceptor
Child terms with annotated genes: S-(hydroxymethyl)glutathione dehydrogenase (NADP+) activity (1); S-(hydroxymethyl)glutathione dehydrogenase (NAD+) activity (1)
Aspect: molecular function
Evidence codes: IBA biological aspect of ancestor; IEA electronic annotation; ISO sequence orthology

Genes annotated directly (2):
- Adh5 (alcohol dehydrogenase 5 (class III), chi polypeptide): enables, IEA; IBA; ISO
- Adh4 (alcohol dehydrogenase 4 (class II), pi polypeptide): enables, IBA
